# ABC-type peptide transporter activity

Organism: Mus musculus
Source: Gene Ontology annotations
Aspect: molecular function
Evidence codes: IBA biological aspect of ancestor; IEA electronic annotation; ISO sequence orthology

Catalysis of the reaction: ATP + H2O + peptide(in) = ADP + phosphate + peptide(out). Peptides exported include alpha-hemolysin, cyclolysin, colicin V and siderophores from Gram-negative bacteria, and bacteriocin, subtilin, competence factor and pediocin from Gram-positive bacteria.

Genes annotated directly (2):
- Abcb9 (ATP-binding cassette, sub-family B member 9): enables, IEA; IBA; ISO
- Tap2 (transporter 2, ATP-binding cassette, sub-family B (MDR/TAP)): enables, IEA; IBA

Further genes annotated to more specific terms (1):
Tap1

Identifier: GO:0015440
Synonyms: peptide ABC transporter
Parent terms: is a ABC-type transporter activity; is a peptide transmembrane transporter activity
Child terms with annotated genes: ABC-type peptide antigen transporter activity (2)
